PD233750
Homo sapiens, Probes & Drugs

Targets (4):
- CYP1A2 (cytochrome P450 family 1 subfamily A member 2): biochemical pActivity 5.55
- CYP2C19 (cytochrome P450 family 2 subfamily C member 19): biochemical pActivity 5.15
- KMT2A (lysine methyltransferase 2A): biochemical pActivity 4.4
- MEN1 (menin 1): biochemical pActivity 4.4
